Organism: Mus musculus
Source: Alliance of Genome Resources disease annotations
Evidence codes: IEA electronic annotation

Associated genes (1):
- Kmt5b (lysine methyltransferase 5B): implicated via orthology, IEA based on KMT5B (Hsa)

Disease: autosomal dominant intellectual developmental disorder 51
An autosomal dominant intellectual developmental disorder that has material basis in heterozygous mutation in the KMT5B gene on chromosome 11q13.
Identifier: DOID:0080232
Synonyms: autosomal dominant mental retardation 51; INTELLECTUAL DISABILITY, AUTOSOMAL DOMINANT 51; KMT5B-RELATED CONDITION; KMT5B-RELATED DISORDERS; MRD51
Parent terms: is a autosomal dominant intellectual developmental disorder
